CTNNB1
Homo sapiens, Harmonizome dataset Hub Proteins Protein-Protein Interactions

catenin (cadherin-associated protein), beta 1, 88kDa. The protein encoded by this gene is part of a complex of proteins that constitute adherens junctions (AJs). AJs are necessary for the creation and maintenance of epithelial cell layers by regulating cell growth and adhesion between cells. The encoded protein also anchors the actin cytoskeleton and may be responsible for transmitting the contact inhibition signal that causes cells to stop dividing once the epithelial sheet is complete. Finally, this protein binds to the product of the APC gene, which is mutated in adenomatous polyposis of the colon. Mutations in this gene are a cause of colorectal cancer (CRC), pilomatrixoma (PTR), medulloblastoma (MDB), and ovarian cancer. Three transcript variants encoding the same protein have been found for this gene.[provided by RefSeq, Oct 2009] (NCBI Entrez Gene Database, 1499)

Link: http://www.ncbi.nlm.nih.gov/gene/1499
Set type: hub protein
Association: protein-hub protein associations from aggregated protein-protein interaction data
Measurement: association by data aggregation

Genes (324):
ABL1, ACP1, ACSL1, ACTN4, AHCTF1, AJAP1, AKAP12, AKT1, AKT2, AMER1, ANAPC1, ANP32A, AP3D1, APC, APC2, APPL1, AR, ARHGAP32, ARHGEF4, ARID4B, ASH2L, ATM, AXIN1, AXIN2, BCCIP,
BCL3, BCL9, BCL9L, BLTP1, BOC, BRIX1, BTF3, BTRC, CA9, CACYBP, CARM1, CASP3, CASP6, CASP8, CAV1, CBY1, CCND1, CCR7, CDC27, CDC73, CDH1, CDH10, CDH11, CDH15, CDH16,
CDH17, CDH18, CDH2, CDH24, CDH3, CDH5, CDH6, CDH7, CDH8, CDH9, CDK2, CDK5, CDK5R1, CDK6, CDON, CEBPA, CHD8, CHD9, CHUK, CLTA, CREBBP, CSK, CSNK1A1, CSNK1A1L, CSNK1D,
CSNK1E, CSNK1G1, CSNK1G2, CSNK1G3, CSNK2A1, CSNK2A2, CSNK2B, CTNNA1, CTNNA2, CTNNA3, CTNNB1, CTNNBIP1, CTNND1, CTNND2, CUL1, DAZAP2, DDX1, DDX5, DHX9, DLG1, DLG5, DLGAP1, DNAJC8, DSC3, DUSP26,
DVL1, DVL2, DVL3, EGFR, ELAVL1, EMD, EP300, EP400, ERBB2, ERBIN, ERMN, ESR1, ESR2, EZH2, EZR, FBXW11, FER, FGFR1, FHL2, FLT1, FOS, FOXO1, FOXO3, FOXO4, FSCN1,
FSCN2, FUS, FYN, GEMIN5, GLIS2, GNA13, GOPC, GRIK2, GRIN1, GRIN2B, GRIN2D, GRIP1, GSK3A, GSK3B, GYS2, H1-2, HDAC1, HDAC4, HDAC6, HDAC7, HIC1, HIF1A, HINT1, HNF1A, HNF4A,
HNRNPA1, HNRNPA2B1, HNRNPM, HSP90AB1, HSPA8, HSPD1, IFRD1, IGF1R, IGF2BP1, IKBKB, IQGAP1, IRF3, IRS1, JADE1, JUN, JUP, KANK1, KAT2A, KAT2B, KDR, KLF4, KMT2A, L3MBTL3, LDHB, LEF1,
LEO1, LGALS3, LGALS9, LIN7A, LMNA, LRP2, LRRC7, LRRFIP1, LZTS2, MAGI1, MAGI2, MAP2K5, MAPK8, MAPK9, MDFI, MEN1, MET, MITF, MUC1, MYC, MYO7A, NCOA2, NDRG1, NEDD8, NEK2,
NEURL2, NF2, NFKB1, NHERF1, NLK, NONO, NR5A1, PARD3, PARP1, PBDC1, PCSK1, PECAM1, PHB2, PICK1, PIK3CA, PIK3R1, PIN1, PITX2, PKD1, PKP2, PLK1, PPM1A, PRKACA, PRKACB, PRKACG,
PRKCB, PRKD1, PRKX, PRKY, PROP1, PRPF38B, PRPF6, PSEN1, PSEN2, PTEN, PTK6, PTN, PTPN1, PTPN11, PTPN13, PTPN14, PTPN6, PTPRB, PTPRF, PTPRJ, PTPRK, PTPRM, PTPRU, PTPRZ1, PYGO1,
RAB8B, RABAC1, RAPGEF2, RAPSN, RBBP5, RBM39, RBMX, RBX1, RPL21, RPL41, RPLP2, RUVBL1, RUVBL2, RXRA, SALL1, SDCBP, SERBP1, SGK1, SH3KBP1, SIRT1, SKP1, SLC2A4, SMAD2, SMAD3, SMAD4,
SMAD7, SMARCA4, SMARCA5, SNCA, SNRPD1, SOX1, SOX17, SOX6, SPN, SRC, STK39, TADA2A, TADA3, TAX1BP3, TBL1X, TBL1XR1, TBL1Y, TBP, TCF3, TCF4, TCF7, TCF7L1, TCF7L2, TFAP2A, TGFBR1,
TGFBR2, TJP1, TLE1, TMPO, TNRC6B, TOB1, TOP2A, TRAF4, TRIP10, TRRAP, TUBA4A, UBA1, UBC, UBE2D2, USP9X, VCL, VEZT, WNT1, XIRP1, YES1, YWHAB, YWHAQ, YWHAZ, ZFYVE9
